Organism: Homo sapiens
Source: miEAA, NPInter precursor

microRNAs (1):
- hsa-mir-216b

microRNA set: NONHSAG039040
